# miR-328-3p

Organism: Homo sapiens
Source: TargetScan Human 7.2
Method: predicted from conserved seed matches in 3' UTRs; 8mer sites are usually the strongest, then 7mer-m8 and 7mer-A1

Predicted targets whose best site is 7mer-a1 (39):
ANKRD40, TRIM71, TRIR, DNAJB14, MMP16, KIAA1614, STT3A, PLEKHA6, SHISA5, IFT56, MFSD2A, MTCL2, GBX2, MPI, NKIRAS2, LEPROTL1, TOM1, NRG2, CCDC88A, SLC27A4, RAD23B, WASF2, CPT1A, ESRP1, PRDM16,
SORL1, C10orf113, SNX21, RAB3C, LPP, MPV17, MXI1, CELSR2, MICALL1, POLR3H, PCNX4, PEF1, LINC03040, SF1

Predicted targets whose best site is 7mer-m8 (103):
- ACSS2 (acyl-CoA synthetase short chain family member 2)
- AGO1 (argonaute RISC component 1)
- ANKFY1 (ankyrin repeat and FYVE domain containing 1)
- ARHGEF17 (Rho guanine nucleotide exchange factor 17)
- ASIC1 (acid sensing ion channel subunit 1)
- ATPAF1 (ATP synthase mitochondrial F1 complex assembly factor 1)
- C1orf226 (chromosome 1 open reading frame 226)
- CA3 (carbonic anhydrase 3)
- CACNG2 (calcium voltage-gated channel auxiliary subunit gamma 2)
- CBX8 (chromobox 8)
- CNOT2 (CCR4-NOT transcription complex subunit 2)
- CREB1 (cAMP responsive element binding protein 1)
- CTIF (cap binding complex dependent translation initiation factor)
- CTNS (cystinosin, lysosomal cystine transporter)
- DERL2 (derlin 2)
- DNAH10OS (dynein axonemal heavy chain 10 opposite strand)
- DYNLL2 (dynein light chain LC8-type 2)
- EBF4 (EBF transcription factor 4)
- EEF1AKMT3 (EEF1A lysine methyltransferase 3)
- EN2 (engrailed homeobox 2)
- EPB41L1 (erythrocyte membrane protein band 4.1 like 1)
- ESCO1 (establishment of sister chromatid cohesion N-acetyltransferase 1)
- ESRRA (estrogen related receptor alpha)
- ETV6 (ETS variant transcription factor 6)
- FAM199X (family with sequence similarity 199, X-linked)
- FGD1 (FYVE, RhoGEF and PH domain containing 1)
- FKBP15 (FKBP prolyl isomerase family member 15)
- GOSR1 (golgi SNAP receptor complex member 1)
- GRAMD1B (GRAM domain containing 1B)
- GRIN2B (glutamate ionotropic receptor NMDA type subunit 2B)
- GRM4 (glutamate metabotropic receptor 4)
- GSG1L (GSG1 like)
- H2AX (H2A.X variant histone)
- H4C13 (H4 clustered histone 13)
- H4C4 (H4 clustered histone 4)
- HAP1 (huntingtin associated protein 1)
- HDIP1 (HDAC and MIER1 interacting protein 1)
- HIF1AN (hypoxia inducible factor 1 subunit alpha inhibitor)
- HM13 (histocompatibility minor 13)
- HMGA2-AS1 (HMGA2 antisense RNA 1)
- ITGA5 (integrin subunit alpha 5)
- JADE2 (jade family PHD finger 2)
- KIF2A (kinesin family member 2A)
- LIMD1 (LIM domain containing 1)
- LMOD1 (leiomodin 1)
- LRRC75A (leucine rich repeat containing 75A)
- LSM14B (LSM family member 14B)
- MAP3K9 (mitogen-activated protein kinase kinase kinase 9)
- MBNL3 (muscleblind like splicing regulator 3)
- MN1 (MN1 proto-oncogene, transcriptional regulator)
- NF2 (NF2, moesin-ezrin-radixin like (MERLIN) tumor suppressor)
- NHSL2 (NHS like 2)
- NIT1 (nitrilase 1)
- NKPD1 (NTPase KAP family P-loop domain containing 1)
- NOL4L (nucleolar protein 4 like)
- NPFFR1 (neuropeptide FF receptor 1)
- NRIP1 (nuclear receptor interacting protein 1)
- NUFIP2 (nuclear FMR1 interacting protein 2)
- PADI2 (peptidyl arginine deiminase 2)
- PLA2G12A (phospholipase A2 group XIIA)
- PLEKHG3 (pleckstrin homology and RhoGEF domain containing G3)
- PPIP5K1 (diphosphoinositol pentakisphosphate kinase 1)
- PPP2R5D (protein phosphatase 2 regulatory subunit B'delta)
- PSME3 (proteasome activator subunit 3)
- PTEN (phosphatase and tensin homolog)
- PTPN9 (protein tyrosine phosphatase non-receptor type 9)
- PTPRU (protein tyrosine phosphatase receptor type U)
- QTMAN (queuosine-tRNA mannosyltransferase)
- RBM8A (RNA binding motif protein 8A)
- RBP2 (retinol binding protein 2)
- RGP1 (RGP1 partner of RAB6A GEF complex)
- RPP14 (ribonuclease P/MRP subunit p14)
- RPS3 (ribosomal protein S3)
- RPS9 (ribosomal protein S9)
- RS1 (retinoschisin 1)
- RSBN1L (round spermatid basic protein 1 like)
- SCN2B (sodium voltage-gated channel beta subunit 2)
- SDK2 (sidekick cell adhesion molecule 2)
- SHISA6 (shisa family member 6)
- SHKBP1 (SH3KBP1 binding protein 1)
- SLC2A1 (solute carrier family 2 member 1)
- SLC7A6 (solute carrier family 7 member 6)
- SLC8A1 (solute carrier family 8 member A1)
- SLITRK3 (SLIT and NTRK like family member 3)
- SMC1A (structural maintenance of chromosomes 1A)
- SNRK (SNF related kinase)
- SPECC1L (sperm antigen with calponin homology and coiled-coil domains 1 like)
- SRSF9 (serine and arginine rich splicing factor 9)
- ST20-AS1 (ST20 antisense RNA 1)
- SUSD6 (sushi domain containing 6)
- TMEM132B (transmembrane protein 132B)
- TMEM248 (transmembrane protein 248)
- TMEM64 (transmembrane protein 64)
- TOX4 (TOX high mobility group box family member 4)
- TP73 (tumor protein p73)
- TSC1 (TSC complex subunit 1)
- VAMP2 (vesicle associated membrane protein 2)
- WDTC1 (WD and tetratricopeptide repeats 1)
- XKR7 (XK related 7)
- YWHAZ (tyrosine 3-monooxygenase/tryptophan 5-monooxygenase activation protein zeta)
- ZNF423 (zinc finger protein 423)
- ZNF436 (zinc finger protein 436)
- ZNF618 (zinc finger protein 618)

Predicted targets whose best site is 8mer (69):
AC239799.1, ADNP, AP5M1, ARL6IP1, ARPP19, ATOSB, CHP2, CHST7, CHTF8, CNIH4, CTNNBIP1, DDI2, DNAJC18, DNAJC4, DRGX, DUSP16, DYNC1I1, EDARADD, EIF4EBP1, ERMP1, FAXDC2, FMNL3, FOXO4, FOXS1, FUBP1,
GBA1, HEYL, HIC1, HPCAL4, IRAK1BP1, ITGA9, KAT6B, KIAA1549, KLHL42, LGR4, LHFPL2, LNX2, LYVE1, MAN1C1, MECP2, MIB1, NR3C1, NXPH3, PARP16, PGM2, PIGA, PIM1, PODNL1, PTPRF, RANBP10,
RAP1GAP2, RGL2, RNF152, RWDD2B, SIX1, SLC30A8, SOX11, TCF7L2, TESK2, TGFB2, TMEM229A, TRAPPC6B, UBFD1, ULK2, USP37, USP8, ZC3H12B, ZNF280B, ZNF697
